Transcription factor: KLF14 (KLF transcription factor 14)
Species: Homo sapiens
Database: ChEA3 tissue library, lung
Content: genes co-expressed with the factor in samples of this tissue

Co-expressed genes (300):
NKAIN3, SPMAP2L, PITX3, RP11-474G23.1, DDX12P, CTD-2139B15.1, GBX2, RP11-49P4.7, OR10AE3P, PHOSPHO2, RP11-475E11.9, AC005307.3, AC006486.9, AURKB, CALR3, AC006538.4, CDCA3, RP11-109L13.5, DAP3, VAX2, KIF4B, UNCX, RPUSD4, CTB-60B18.22, DHX37,
ZNRF2P3, RTEL1, RANP7, AC145212.1, KLF2P3, CCDC142, RP11-41L14.1, OR5D18, LEKR1, TROAP, TAF13, RPS6KB2, MAP3K14, GPHN, SSX9P, OR8B9P, TAAR4P, TBC1D3P4, WDR70, BOLA2P1, RP11-504E21.1, RP5-1033K19.2, IGLON5, RP11-218E15.1, OR7E145P,
TOMM22P5, RP11-485B17.10, RP5-862P8.3, RAF1P1, RP4-800G7.3, AC083760.1, RP11-421N10.1, OR4A44P, ZNF736P8Y, RP11-285A15.1, MTCO1P43, RP11-511B23.4, MTATP6P14, CASP1P1, DPRXP7, WDR4, RP11-58H15.3, USP9YP35, OR10Q2P, ABCC11, BRK1P2, KRTAP19-11P, RPS28P1, TCEA1P1, MTND2P7,
NDUFB2P1, RPL37P21, RP11-684B20.1, RP11-346K17.3, RP11-332E19.1, CRYGGP, RP13-577H12.3, RP3-508D13.1, KRTAP10-11, RP11-707M1.7, RRP7BP, RP11-528A4.3, CIAO2AP1, RPL30P9, HNRNPA3P13, H1-8, EXOSC3, RP1-180M12.1, KRTAP19-8, H2BC13, RP11-321E2.7, OR5AN1, CTB-14A14.2, PRR32, POLR3KP1,
AC132479.4, RP11-136I13.2, OR8S21P, OR8H3, SFPQP1, H2AC10P, FAM90A16, DEFB121, TGIF2LY, HCG4P5, CCNG2P1, ATXN7L2, CTC-451A6.5, RP3-425C14.7, MTND4P3, PTCD3, CDRT15P10, CCNJP1, OR5D3, AF131216.1, DPPA5P2, OR5AC2, ACAD9, RP1-92C4.1, RP5-1108M17.5,
H2AC3P, RP11-561N12.8, RBMY1A3P, KHDC4, RCC1, OR10A5, CTD-2183H9.7, RP11-119H12.1, CEACAMP4, PCMTD1P1, CT62, RP11-15D14.1, CDY3P, AC009237.5, UBE2WP1, RFPL4AP7, RP11-747I9.1, OR1F12P, RP11-119H12.4, CHTF18, CTC-436K13.4, TUBB8P5, MED15P5, MECR, RP11-281O15.2,
AC062016.1, NIPA2P5, RP11-467J12.3, OR4C4P, RP11-144M17.1, LRPPRC, OR2H4P, IFNA21, PGAM1P1, OR6Y1, MGAT2P1, BRME1, RP11-46D6.4, RP11-74D3.2, FAM90A23, RP11-323C15.1, TCHH, RP11-578F21.2, KCNK15, OR5J2, RPS7P6, AC011515.2, RP11-294C11.10, USP9YP14, AC006026.1,
RIPPLY2, HAPLN2, UTS2, NOP2, PRAMEF11, TRIM53CP, ADGRF3, PMS2P1, KRTAP10-10, MTND2P13, RPL30P3, RP11-126D17.1, OR4A21P, DAMA-236L13.20, GARIN5A, RBMY2TP, DNAJC11, VSX2, TFR2, AC008264.4, OR8B12, RP3-378P9.2, RP11-113D19.9, KRTAP4-3, CTC-320C6.1,
HJURP, LYPLA2P3, VDAC2P1, COPS8P3, AJM1, PHB1P18, HMGB1P30, RP11-986E7.2, AKAP3, CDC42P5, AC093166.2, RP11-977G19.10, AC004987.10, RP11-231I13.2, RP11-347H15.1, RP13-313G19.2, RP4-700A9.1, OR7C1, CCDC137, RP11-386B1.1, GOT1L1, ID3, ENO1P3, CTC-523E23.10, UFSP1,
TEKT4P2, CTPS1, RPS17P15, RBM15, ADAMTSL5, RSPH6A, ARHGEF39, H2BC7, RP11-77K12.1, RP1-95L4.2, OR51F1, HOXD11, MYF6, IMMP1LP1, VSIG8, RAD51AP1, ST7L, AC018712.2, RP11-592H6.3, RBM19, EMG1, NACAP5, OTP, NUP43, CRH,
TFAP2A, RP11-96L14.8, SERPINA13P, DDX27, PEX14, USP9YP13, SACK1D, RP13-619I2.2, HDGFL1, CTC-394G3.2, CLUHP11, PPAN, UBE2D3P1, OR7E106P, OR8F1P, XXBAC-BPG246D15.9, H2AC11, PMS2P4, H4C3, CTD-2516K3.3, PRELID3BP6, CTD-2015B23.2, KCTD13, OR7E33P, RAD54L,
CCR10, OR13C6P, RP11-22B23.1, TMEM167AP1, RP11-209D20.2, PGCKA1, KRTAP19-1, C19orf81, ADIPOR1P1, RP11-698E18.1, WHRN, PRAMEF2, CDC6, ZNF705CP, RP1-169K13.3, RRM2, RGPD3, H3C8, WT1, RMND1, OR4F17, GAPDH, PUS1, TIGAR, DBF4B
